Organism: Escherichia coli K-12
Source: Gene Ontology annotations
Aspect: molecular function
Evidence codes: EXP inferred from experiment; IEA electronic annotation

Genes annotated directly (1):
- ndh (NADH:quinone oxidoreductase II): enables, EXP PMID:10664466; EXP PMID:2679883; EXP PMID:6362717; EXP PMID:6784762; 3 more

GO term: NADH dehydrogenase (ubiquinone) (non-electrogenic) activity
Catalysis of the reaction: a ubiquinone + NADH + H+ = a ubiquinol + NAD+.
Identifier: GO:0120555
Parent terms: is a NADH dehydrogenase (quinone) (non-electrogenic) activity
